# cafe-au-lait spot

Organism: Homo sapiens
Source: Harmonizome dataset HPO Gene-Disease Associations
Set type: phenotype
Association: gene-phenotype associations by mapping disease genes to disease phenotypes
Measurement: association by data aggregation

Cafe-au-lait spots are hyperpigmented lesions that can vary in color from light brown to dark brown with smooth borders and having a size of 1.5 cm or more in adults and 0.5 cm or more in children. (Human Phenotype Ontology, HP_0000957)

Genes (67):
- FANCM (FA complementation group M)
- SMARCAL1 (SNF2 related chromatin remodeling annealing helicase 1)
- SOX10 (SRY-box transcription factor 10)
- KIF1B (kinesin family member 1B)
- SPRED1 (sprouty related EVH1 domain containing 1)
- TSC1 (TSC complex subunit 1)
- ABCB6 (ATP binding cassette subfamily B member 6 (LAN blood group))
- GNAS (GNAS complex locus)
- UBR1 (ubiquitin protein ligase E3 component n-recognin 1)
- CREBBP (CREB binding lysine acetyltransferase)
- PTEN (phosphatase and tensin homolog)
- VHL (von Hippel-Lindau tumor suppressor)
- KMT2D (lysine methyltransferase 2D)
- KRAS (KRas proto-oncogene, GTPase)
- PCNT (pericentrin)
- RECQL4 (RecQ like helicase 4)
- FANCA (FA complementation group A)
- BUB1B (BUB1 mitotic checkpoint serine/threonine kinase B)
- RAD51C (RAD51 paralog C)
- FANCD2 (FA complementation group D2)
- BRAF (B-Raf proto-oncogene, serine/threonine kinase)
- NBN (nibrin)
- NF2 (NF2, moesin-ezrin-radixin like (MERLIN) tumor suppressor)
- KDM5C (lysine demethylase 5C)
- FANCI (FA complementation group I)
- FANCE (FA complementation group E)
- PALB2 (partner and localizer of BRCA2)
- ESCO2 (establishment of sister chromatid cohesion N-acetyltransferase 2)
- KLLN (killin, p53 regulated DNA replication inhibitor)
- SLX4 (SLX4 structure-specific endonuclease subunit)
- BRIP1 (BRCA1 interacting DNA helicase 1)
- CEP57 (centrosomal protein 57)
- MSH6 (mutS homolog 6)
- RAF1 (Raf-1 proto-oncogene, serine/threonine kinase)
- TSC2 (TSC complex subunit 2)
- NF1 (neurofibromin 1)
- RET (ret proto-oncogene)
- PMS2 (PMS1 homolog 2, mismatch repair system component)
- FANCG (FA complementation group G)
- ERCC4 (ERCC excision repair 4, endonuclease catalytic subunit)
- BUB3 (BUB3 mitotic checkpoint protein)
- RBBP8 (RB binding protein 8, endonuclease)
- SDHC (succinate dehydrogenase complex subunit C)
- TMC8 (transmembrane channel like 8)
- MAP2K1 (mitogen-activated protein kinase kinase 1)
- AKT1 (AKT serine/threonine kinase 1)
- ATM (ATM serine/threonine kinase)
- MEN1 (menin 1)
- MED12 (mediator complex subunit 12)
- TWIST2 (twist family bHLH transcription factor 2)
- H19 (H19 imprinted maternally expressed transcript)
- FANCF (FA complementation group F)
- BLM (BLM RecQ like helicase)
- MSH2 (mutS homolog 2)
- FANCC (FA complementation group C)
- PIK3CA (phosphatidylinositol-4,5-bisphosphate 3-kinase catalytic subunit alpha)
- STEAP3 (STEAP3 metalloreductase)
- MAP2K2 (mitogen-activated protein kinase kinase 2)
- BUB1 (BUB1 mitotic checkpoint serine/threonine kinase)
- PTPN11 (protein tyrosine phosphatase non-receptor type 11)
- SDHD (succinate dehydrogenase complex subunit D)
- TMC6 (transmembrane channel like 6)
- SDHB (succinate dehydrogenase complex iron sulfur subunit B)
- FANCL (FA complementation group L)
- FANCB (FA complementation group B)
- MLH1 (mutL homolog 1)
- BRCA2 (BRCA2 DNA repair associated)

Link: http://compbio.charite.de/hpoweb/showterm?id=HP:0000957
